Transcription factor: RFX3 (regulatory factor X3)
Species: Homo sapiens
Database: TFLink, small- and large-scale evidence

Targets (2156):
CPLX2 SRSF7 DLG4 SPATA24 EMC3 SMPD3 MAN1B1 TSG101 TUBE1 MYCBP DDX3X APOC2 EFCAB10 MSH5 TTC8 AKIRIN1 MRPS14 ZNF875 CYB5B FAM222A MPZL3 MINDY1 INTS8 ZNF548 CFAP298
MAP3K12 IGSF9 FOXO6 EFCAB12 LMTK3 C16orf86 BDP1 ZNF473 SPEF2 CACUL1 DNAAF11 EFHB CCDC18 SPEF1 JUNB TOMM22 CYTH2 ZSCAN5A BMF AGMAT CFB PELI1 FAM149B1 CCP110 KIF3A
APLP2 MSH6 MAP3K19 ZNF432 ZNHIT1 ISLR2 BOD1L1 LRWD1 KCNIP4 GATAD2A KIAA0232 CNDP2 HMG20B GPR137 ARL3 CENPF C19orf53 RTL5 ZNF688 AHI1 MORN3 ZNF540 CEP89 DYNC2H1 SLC25A37
LUC7L CDKL1 MTF1 STAT6 BBS12 PNMA1 ATOSA DHX15 MAPK7 MYPOP RAP1GAP CFAP46 TMEM121 USP21 PDZD7 JKAMP MAFA UVSSA CCNB1IP1 PRR36 PICK1 TOMM7 ENTPD5 ANO3 NME9
CDK5RAP1 PPAN NAGS GPR6 KCNB1 UBXN10 RPN1 CATSPERG AXDND1 BCOR PPP1R42 GNB2 XPR1 SKIC8 FIG4 KIF20B DRC5 RER1 MAFG AMZ1 JUND CSNK1G2 LMLN RPS27A ALS2
WDTC1 ALKBH4 L3MBTL2 MPC1 SYT14 CFAP157 RNF20 DNAJC19 IP6K1 MORN2 C17orf100 HNF4A PARP8 PRR29 DPY19L2 MARK3 ZNF24 GPATCH2 TDRP TTC12 TADA2B BBS5 CFAP77 DCAF15 HPCAL4
CALM2 MSH2 FBXL2 U2AF1L4 DAG1 PI16 ARHGEF26 VWC2L AP2S1 LTBP4 SF3A3 MIS18BP1 HSPBAP1 TSPAN3 CHRNA1 CGGBP1 RNF141 TVP23B EIF3G CFAP300 HSD17B12 IFT38 KMT2B CYSLTR2 IFT74
NEUROD4 GALNT2 ARL4A PGRMC2 CCDC74A CBLB LRRIQ1 COA8 BBS9 CEP295NL NPPB TNRC6C CITED2 PRDM4 PHLDB1 CCDC89 TRAPPC2L NDUFS3 B4GALT3 PIH1D2 PCDH9 COPS7B C4orf33 SPACA9 VPS25
KIF16B MAST3 SENP2 SLC35E1 TPST1 PPIE MYG1 ARID4B MYO15B UQCC6 BRCA1 MANBAL NSMF SYS1-DBNDD2 DHX57 SF1 LHFPL4 CENPS-CORT MAPKAPK3 TLCD3B PATZ1 THOP1 IZUMO4 DZANK1 SHOC2
CNIH2 POLD2 G3BP1 ZBBX CHRAC1 TEX46 FHAD1 ID1 SCG3 SLX9 DNAAF5 CCDC181 AARSD1 MCFD2 PTPN1 TBC1D32 COPS5 DRG2 SACK1H HSDL1 SWT1 GUSB C19orf73 NME6 TIMM29
STX8 TPGS1 ARMH4 VAC14 NDUFAF3 DZIP1 SUN2 KPNA6 PRDM11 PPP1R7 STK11IP TEDC1 CFAP119 MBTPS2 DRC10 GLRX5 FKBPL CEACAM21 VCF2 CFAP221 TMPRSS5 HNMT TNFRSF19 DNAJC16 IQANK1
SDHC TRDMT1 FNDC11 RPL34 MRFAP1 DCAF12 HSPA1B DNAJA1 CBY1 TMEM234 DNAAF3 MCL1 CCAR2 ODF2L SPICE1 C2CD3 CFAP206 TRIP12 DIS3 CHN1 SLC38A6 ZC4H2 KLHL28 POLD3 BCO2
BAD GLT8D1 TFIP11 SEPTIN9 LRRC27 DSE RUFY2 RFX4 B9D2 POMGNT2 MAPK11 KANSL3 ASPHD1 NKAP CEP120 ELP1 RREB1 KCTD17 DYNLT2B PLPP5 DPAGT1 ZNF594 GLCE CEP290 OSBP2
OGT TUBB4B MASP1 ATP6V1D DNAH11 E2F8 ANKRD45 PLXNB2 ABITRAM C9orf43 E2F5 OTUD6B CCND3 CFAP126 SPARC ETNK2 HIC1 CTU1 PDE8B FGF1 CDKN2D PCM1 CFAP107 PRADC1 USP54
MAN2C1 POLR2F WDR54 DNAJC10 RPS7 DRC9 PACRG VTA1 IFT172 FSIP1 ZNF615 TSR1 CCDC66 AZIN2 RLF OVCA2 NEK2 HSD11B1L DSTN ZNG1B WDR45B CFAP410 RFK XRCC2 SIDT2
C1orf159 MTRR ZNF664 PHTF1 XRCC1 GRM1 ENTPD7 COQ9 TTLL13 DNAJC1 HRAS PIGT ASB13 ZCCHC8 PPP1R12C COX4I1 VTI1B LCLAT1 TSNAXIP1 SREK1 TIGD4 FAAP20 CPLANE2 SPATA6L AMPD2
ZNF431 SEC22C ICA1L RNF6 CFAP141 ZNF324 ZNF775 NOC2L HES1 FAM161A RABL2A TMEM107 POLR1F LEKR1 RMI2 DYNC2I1 HSP90B1 FAM185A DRAP1 BCAP31 CFAP69 SEPSECS DHX38 MFSD6 SFI1
BSN CLHC1 PNPT1 HEG1 ECT2 CXADR ITSN1 CCDC32 DPM1 PGAP4 TREX1 RBM4 CHRNB2 ARMC10 SOD2 SRC C11orf65 IFTAP EDC4 TOMM70 UMAD1 CDK10 POLR3H MCM7 SNX25
TTC3 C11orf97 EXTL2 GSTZ1 KATNAL1 DNAH9 MIA3 MAPKBP1 GFPT2 DMTN C20orf96 CSTF1 BLZF1 HEXIM1 TTLL10 HSPH1 AP3M2 CBX6 TAGLN2 CNOT8 GALK2 DYRK2 HTR5A EGLN2 KLF10
STPG1 DYNC2LI1 BICDL1 STX12 CCDC28A-AS1 SPRED2 BRWD3 ARMH1 CCDC160 PIERCE2 CCDC24 ABLIM3 TIMM23B OTUB1 PCSK1N TMEM115 CFAP99 PTGES3L PNRC1 RAB36 TTC13 DIS3L2 BABAM2 TIMM44 ACOX3
WARS1 CFAP263 CAT TUB SMC1B EIF5A2 TBC1D16 ACBD6 CRYZL1 MAP3K14 ZNF653 KLF13 SIPA1L1 DNAH6 COIL CFAP210 SFR1 ESYT1 POLRMT IRS1 RTF2 RSPH14 SRSF1 STXBP5L ZSWIM1
CYB5D1 NLRP1 CLCN3 COG7 FBXO16 KIFC3 ARMC9 SETD4 ZKSCAN3 PUM1 PRPSAP1 IFT56 CEP152 DNAI1 NYAP1 DUSP18 P2RX6 CRIP2 CIPC VPS53 DNAAF1 TRAPPC9 CNPY4 PCSK1 NELFE
ZNF862 FOSB ATP5MC2 FBLN5 MEIG1 WWOX C2orf42 TEX264 RMND5A TLE6 CYB561 UBE4B WASF1 TM9SF2 GPN1 POLL ZBTB48 CTNNBL1 L3HYPDH AGBL2 SYNE1 PAPLN PFDN5 FAM219A MRPL30
DRC7 MITD1 ARF3 NEURL1 RNF25 TTC29 TMEM120A CSTPP1 GON7 CLCN6 LRRC10B CFAP90 HNRNPUL1 SENP1 CSNK1A1 DNAJB13 GMPPB CFAP96 CCDC30 DNAJB1 IQCH HACL1 TCTN3 LZTFL1 UTS2B
TCTN2 ABAT LHFPL5 ERICH6 MAPRE3 CEP162 AKAP13 DNAH7 CENPH PRKAR1A LASP1 KATNB1 NPRL3 CFAP57 STAT3 DENND6B PCNX4 H4C1 GRM2 LNP1 SEC16A SYS1 VRK1 RAB13 CFAP73
KIF27 APOO DRC3 EML6 HNRNPF WDR13 CIBAR2 CHPF2 RFX1 MZF1 NRP2 IL5RA TTBK1 CDC40 TIA1 FAM174A MNAT1 PPME1 UNC80 PLIN5 MOK BSCL2 JSRP1 CXXC1 SELENOF
LRTOMT SKAP1 NEK4 ACAD11 KNTC1 MAP1A MAFK ARG2 MAPRE2 SMC1A NAA38 PNKP RPL22L1 GORASP1 INTU DYRK3 OLFM1 IFT122 TMX4 PHF5A GTF3A ST13 LRGUK LRRC70 SGTA
KLF4 OTUD5 ZNRF1 WDR47 NDUFA5 EEIG1 CPD PRMT5 CALML4 SIAE SDE2 PKP4 BTD KIF18B RNF5 ZNF444 SLC1A3 DERL1 HMGCR PRPF4 DPY19L1 EFCAB7 MLEC SLC4A8 AKR1A1
QSOX2 FBRS RCAN3 LRRC9 OGFOD2 PTPDC1 EPS8 FAM47E DCLRE1B USP37 CFAP61 PTMS ZNF646 FAAP24 DYNC2I2 DIAPH1 TTC21A TMEM95 SVIL PLEC SCUBE2 TBCEL ALDOA CEP164 ZSWIM2
ACP2 COG1 CST3 NICOL1 DCP1B SDCBP GAR1 WHRN PAK4 CFAP70 CNTD1 DYNLRB2 NEURL4 DIXDC1 ZNF837 ZNF19 BRAF PCGF1 CYP46A1 OCC1 RPS29 ZNF774 PDCD6 PEG3 GEMIN6
FASN SAXO2 TMEM9 ZNF214 NUDT2 SYT5 CDC37 LCA5L DYNLT4 FABP3 FAM86B2 CFAP184 OTUD4 CFAP298-TCP10L TNKS SANBR NDUFC2-KCTD14 RPL35A LMNA SNX13 WFDC3 SWSAP1 CYB5R4 MOCS3 CASP9
IPO4 MICU2 RABL2B PRRT1 NR2F1 NRL UBR7 FAM227B MGAT1 DLGAP5 AGBL4 TDG BFSP1 LIAT1 TRUB2 PPM1E NDUFA8 MYO10 CHD2 PRR3 PRKAR2B IQUB PSMD13 POMT2 PLEKHG5
FAM81A MNT INHBE ATAD3A IQCK BBIP1 UTRN GOLGB1 BRMS1 RGS5 CPNE2 PAN3 MORN4 CDK7 C5orf15 CTDSP1 ACLY BUD13 RND2 DCAF6 CRNKL1 HSPA8 OPRM1 MUL1 SCLT1
ALMS1 EHD1 HPCAL1 RAB28 CFAP299 MEAK7 PRXL2A PRKN FAM81B TRIB1 CTBP1 FST DTWD1 ZNF805 WDR93 COPS8 DLX2 NTSR2 SPATA33 RPP38 WDR11 TTC7A RXRB IFT20 ARRDC4
KNOP1 MAK XRN2 BIN3 ADGRG1 E2F3 BRD3OS AGPAT1 PIGX SQLE WASHC2A SLC3A2 LENG8 CNGA4 PSMB7 TTLL9 KIF14 FOXN2 COQ10A PNP STK35 FTL SYT7 PGBD5 CDKN1A
NDUFC1 EPCIP ATR IP6K2 SEZ6 TXNL4B CEP43 TXNDC15 TXNRD2 SPCS1 CCDC121 KATNAL2 XTBD1 WDPCP DYNLL1 GVQW3 DIPK2A CETN2 ACE2 CTXN2 PDE4A ULK4 EARS2 SBNO1 NEMP1
PSMC4 FASTKD2 SPAG8 DNAAF4 TDP1 STMN3 RAB4A MRPS33 FAM86C1P PKIG VWA3A NIM1K TRIM41 TMF1 MAF1 AGPAT5 CDK2AP2 YWHAQ RALB CNPY2 BBX WRAP53 SMG7 GSX1 SMKR1
TTLL1 PAPOLA POLR1C LIN54 ZNF84 CCDC74B ACAP2 YARS1 RRP12 ROCK2 ENDOV ZNHIT2 DRC8 HAT1 QTRT1 RNF187 FBXW8 CIMIP2C KLHDC10 SEC61A2 MKS1 ANGEL1 HHATL WDR35 TAF6
DNAJC24 CCS ECD PIGBOS1 CFAP36 PNKD ANKRD34A PES1 ASB1 CCDC146 CFAP276 CAND1 ZNF584 PRKCSH COQ6 ARMC2 SPATA6 ABCB8 KIAA0825 STK33 ANKS1A PPP1R16A CCDC13 CLBA1 TNRC6A
TSGA10 ABCB9 RFX3 CACNA2D4 CFAP43 C7orf57 GALNS TRAPPC11 CIMAP1C MED31 TXNRD1 LRRC46 GRIK5 SPAG1 MRPL39 GCC2 TRAF1 STXBP4 S100PBP CFLAR ARL16 CFAP74 EFNA3 BMI1 KLF2
SERTAD3 TCP11L2 MED9 PIN1 ZC2HC1C AP1S1 AGBL3 ARHGEF40 KLC1 CNTRL C2orf92 ABLIM2 ZZZ3 GTF2F1 ZFP36L2 CIBAR1 EIF3I DUSP3 SLC25A35 ABT1 TMEM53 ERICH6B ZNF713 NAA40 MIER1
TMEM237 KNCN KIFBP GRWD1 PHC2 MOSPD2 SPG7 TULP3 CEP41 CARS2 ZNF776 ARHGEF37 DNAAF2 SLC1A5 AJM1 CFAP144 YJU2B ZZEF1 TRIP4 SLC35A2 FANCI DRC4 PARS2 ERCC1 ITFG2
CTXN1 ZNF571 H2BC5 EIF5 TRMT1L SLC27A1 RFLNA SSBP2 HRH3 CAMKMT SOCS4 CALM1 TMEM232 AK8 CCDC92 MID1IP1 CCDC198 TENT5C C5AR1 EIF2S3 ADSS1 COPB2 TMEM222 GNL2 CEP135
RNF139 CTSA CDADC1 SMC3 CDKL3 GK DLAT UBE2D3 SIRT3 WDR27 VCP RBKS FOXN3 GNL1 PLTP ZC3H3 GOLPH3L TMED10 PIERCE1 ZNF487 PEX16 CCDC87 RLIM RSPH1 BCKDK
ATP5F1B LRRC34 ETFRF1 IK DCTN3 EFCAB11 TPPP3 MAPK15 HM13 KIAA0319 RNASET2 SCML4 DNAH3 ENOSF1 KCNH6 DRC12 ANKFY1 NR1H3 PPP1R3C CARD8 C8orf48 TPM3 CCDC157 SPOP LRRC43
LRPAP1 PDXP COX11 MAPK8IP2 RANBP10 CLIC1 ZMAT2 HADHB SLC25A10 TECR PPIL6 ARID4A ERLN LYRM4 SNRPB AK7 TOR3A TRIT1 SMC4 DNAI4 SSRP1 PSMA5 UBB KBTBD4 GTF2E2
MRPS21 CACYBP SAXO4 PANK2 SEZ6L2 FKRP RPTOR MMP17 BBS1 C2CD4A VAX2 SAMD4B CHURC1-FNTB TTLL6 BBS4 SLC30A7 STRA6 PDAP1 TIMM21 VAT1 RNF130 FLACC1 SMG8 YIPF2 UBFD1
ETV4 FGGY ST3GAL2 AANAT CELF3 CFL1 RNF182 ARL2BP COQ8B FAM167A RAD50 NR2F6 NAP1L1 AMZ2 DNAH2 BATF3 ZFAT PPP5C SOX30 CFAP97 TXNL1 TMED8 PTCH2 RPL30 UBXN6
HDGF APTX PSMC3IP ACAP1 FANCB EIF2D AOPEP ZFR TMEM8B SPAG16 RASAL2 ANKEF1 SNRPF RGS3 RPGR SCGN PROSER3 WHR1 C2orf15 NPHP1 TRIM36 TUFM MCAT POFUT2 RPH3A
PPP2R1A RGL1 BTBD3 OSCP1 AKAP11 CCDC83 LMAN2L PIBF1 MICOS13 DMXL2 WDR73 FAM110A FAM221B ZNF709 GDE1 TRIM39 NDUFA2 MEAF6 RBM28 KTI12 CDIP1 C6orf62 ASB4 EPB41L4B ID2
PACRGL ZNF20 CMTR2 RHBDD2 PSMF1 CHMP4B UBC C22orf15 NUBPL CSNK1G1 RAI14 LARGE1 NUDC ING1 OSBPL2 CFAP52 NEGR1 SEM1 HSPA1A APC2 NDRG4 TEX9 ISOC2 POLR3F IPO11
TEX52 EIF4G3 AP2A1 PAQR4 NSDHL NQO1 CLASRP KIF17 RALGAPA1 EIF4A2 C22orf23 PARG LETM2 MRPL10 PHF20 NKAIN4 SPA17 SLC25A3 ODF2 KCNAB2 KATNIP USP2 DMWD PITPNM1 TP53
GOT1 TNPO1 LRRIQ3 DPCD DHX32 MLF1 ZDHHC11 PDE6D IFT88 NUP62CL KIF3B ZNF398 MUC12 ENKUR FTO FBXO15 UNC45A RPS20 MDH1 MICOS10 DNMT3A EFTUD2 SPATA2 TMEM50B NAA15
AAGAB AK9 THBS3 POLR2I PLEKHB1 CHCHD3 PASK MEF2A TPRG1L SIK2 ELAPOR1 SMARCE1 LRP3 DNAI3 SRFBP1 ENKD1 PTRH1 AP4B1 SPCS2 ZNF768 STAT1 PTPN13 TSFM MSL3 CFAP44
HMGCS1 GFER NEK11 NAT14 MED23 ZFYVE28 COQ7 MICU3 FBXO36 OPRL1 LTV1 DNAJC25 WDR38 STX18 U2AF2 LPXN KIF23 RSRC2 TOGARAM1 ARHGAP4 FHIP1B ERGIC3 PEX11A IFT80 CBX5
GET3 CALR3 EIF2B2 MAP2 NCOA5 TAF1B CAPS2 TH CYB5D2 LCA5 RAB40B RP2 TACO1 TMEM231 ZNF76 FSD1L CFAP20 TMEM254 VPS13C PRRT2 NUMB FUZ TMEM209 CFAP161 WWP2
DPH3 NCOA3 UBA5 YIPF3 FAM204A PTPRS TMPRSS7 TMX2 TUSC2 TTC16 ZNF446 ALG10B WRNIP1 SCRT1 ADGRA1 CSTF2 GTF3C1 CCNB1 TTC23L FAM120B RIC8B SSH2 AP2A2 AP4M1 ZER1
FBXL14 SH3BGR PDE4C WIZ IFT140 DUSP6 BSG EMC8 GLB1L IPO8 CNOT10 DNAL1 ASTE1 CFAP92 FAM151B EIF2S2 CEBPB ZNF599 PEF1 MYOM3 STRN4 APPL2 CCDC88A PHOSPHO2 PACSIN2
LRRC49 LMBRD1 ZNF148 MIPEP IQCE BAIAP3 RNF40 GNAS SGSM2 DNAH12 ZFAND4 ZP1 MRPS2 KLHDC8B NLRP14 CABIN1 ANKRD54 GEMIN8 CEP126 ARL6 DNAL4 MAPK10 BARHL1 RAB11FIP2 CNOT12
CD68 CIMIP6 IER3 NRSN2 CGB7 DNAAF6 SCUBE3 CHLSN PLEKHG2 SLC30A5 SHARPIN MVK TXNDC17 LKAAEAR1 APOC4 CTNNA2 FBF1 BTBD19 CCNYL1 TNNI3K THNSL1 FZR1 C12orf57 LAX1 ACTR1B
SLC12A1 MDH1B AK2 POLR3C PGD MARCHF8 CCDC150 AJUBA PARD6A CCPG1 SSBP4 EFHC1 GPR158 SHQ1 FER NAA35 IFT22 CHST14 DNAJC27 C11orf68 CCT2 RFX2 ETV1 ZNF3 RPS17
FAM86B1 UVRAG CIRBP NACA WIPF2 EVL ABCD1 ASB7 DYRK4 ACD ZGRF1 CIMIP5 PPM1N RAD23B ZDHHC23 RIBC2 RPGRIP1L PLOD3 MORF4L2 TMCO6 GOLGA2 IFT57 ALDH1A2 ACYP1 SWI5
ADGRB3 DLL1 LDLRAD2 SCAMP5 C11orf52 TDRD3 SNAPC4 BBOF1 C16orf96 SPMAP2L DENND2B FOXJ1 DHX16 CRTC1 CFAP54 ZEB1 ABCB6 UBE2Z ALKBH5 COPS2 MLST8 TMC6 CTNNB1 VPS13A DAGLA
YOD1 FCHO1 EIF4ENIF1 BAIAP2 OXNAD1 UBXN2B ENPP3 RUNDC1 GDPGP1 LYRM1 UPRT ADAT2 RESP18 ORAI2 SLC25A46 NEK10 UQCC4 TTC4 CHURC1 SLC39A13 POU2F2 SIX3 UBASH3B GOLM2 DLG1
IER5 WDR36 YWHAE TOR2A SYVN1 HS2ST1 INO80B TEKT1 OGDHL USP45 NME7 FRG1 RNF169 ALG11 LCORL DDX31 CFAP418 C19orf44 DNAJC25-GNG10 ZBTB37 CEP112 PPT2 DCUN1D4 NCOR2 RUVBL1
FAM8A1 SARAF BCL2L1 NPFFR1 TF CDK9 ZNF165 AP3D1 ZNF169 CUL7 ZC3H10 NEURL2 KIAA0753 HIGD2B PCGF2 QARS1 FMC1 TRMT5 PYY CELSR1 TTC5 CHMP1A TOB2 MYH10 FBXL13
UBL3 TOR1AIP1 CDKN2A SORBS2 SPG21 ATP2B4 PSMB5 MVB12A CFAP53 PTPN4 IDH2 ZIM2 TNFAIP1 TSLIG2 SERPINE1 ZNF57 MEF2C NELFA HSPA12A POM121 ARL13B CHIC2 ACTL6B ZKSCAN2 LRRC74B
IQCC THAP12 RSPH4A EDEM3 KIAA1671 TMEM67 GLRA1 PTDSS2 NR2F2 PGK1 DOP1A DNAAF19 SSBP1 DYNLT3 MYO5B TASP1 BLCAP TYW2 SLC25A27 MSMO1 REPIN1 FANK1 TMEM62 NOL4L CENPS
PRKCG DNAJC7 GET1 NUCB2 SYNGAP1 HEATR6 TRIQK EFL1 RIBC1 PIGQ ACTR6 ARFIP1 SMARCD2 SHANK3 PIK3R2 ANKRD42 SF3A1 CCDC39 COBL KMT5C KIF18A RASSF7 PPP1R13B KLHL20 BTBD9
SPATA4 EVI5L RPA3 NPHP4 CCDC57 CCDC40 KLHDC9 ACOT12 RPF2 TTLL11 ERF CCDC175 ARID5A FBXW9 MRPS10 ACSL6 GARRE1 ANKRD13D ADK CCDC191 PDSS2 CHCHD5 STRIP1 CCDC107 PHC1
APOH GPR107 TTLL4 STK32C CROCC2 BBS2 GPATCH4 RASGEF1B ZDHHC1 TTLL5 PREPL CABCOCO1 MICOS10-NBL1 CFAP58 RADIL TPCN1 NBR1 TMTC3 COMMD8 UBE2I PANO1 CNNM4 TVP23C RAB11FIP4 ARRDC3
AARS2 FOXP4 ZNF205 MSANTD1 SPNS1 RBM23 IGSF11 CBX8 GLA MORN5 ARV1 EPB41L4A KCNJ9 SVOP RARA PFKFB2 HMGN2 NPHS1 CHGB MPC2 GPSM3 UBE2O CALM3 IGLV5-37 HDAC2
EID2B CANX GNAI2 TM9SF1 CCDC148 CATIP TBCB TM9SF4 MINK1 WDHD1 CYC1 HINFP TAF7 PPP1R11 MORN1 ANKS3 ELMOD2 RPL19 PPM1G VNN3P HSPBP1 NUMBL SLC39A3 PCLAF ENO4
LINS1 ZNF324B CP SFXN2 NKAPD1 KCTD13 EMC4 RING1 SMARCAD1 UFSP2 TBC1D19 ARID1A ERG28 DCUN1D3 CDC37L1 BBS7 MATCAP2 MKRN2 RUNDC3B SKAP2 DXO CIAPIN1 ZNF790 PEBP4 ARMC3
ZNF668 ATP1A1 DALRD3 JUN SYBU SUGT1 RAB27A CAP1 CIMAP3 RFC5 LENG1 BTRC PIGA SF3B5 IFT52 ZNF184 UFM1 LRRC23 LYRM2 MAGOH ZFP91-CNTF NSFL1C KCNH3 CALY PCF11
PTCH1 RSPH3 LMNTD2 QTRT2 USP6NL LRRC7 NME5 CELF6 UBXN11 TRMT61A TMEM181 STK16 MARCHF4 AGTRAP SKIC2 STOML2 KIF6 TMED5 VGF NKAIN1 DEDD2 CDC14A PEX3 TMEM250 SIK3
KRT8 C2orf81 APLP1 RFC2 HSPA1L FAM76A RRAGA ELF3 MED29 TMEM139 TOM1L2 EFHD2 TEKT2 MOB3A CFAP20DC SLC45A4 NDUFAB1 WDR19 MIB2 PMFBP1 DNTTIP1 DAW1 ZNF554 HTR1A GGPS1
ZFP91 FBXW7 CDK4 DNAH10 NUF2 ATP7B MRPL34 USP30 PLXDC1 TMEM91 RSPRY1 FGF14 ZBTB40 COQ4 PFKM UBN2 EDC3 NDUFC2 EML2 TP53BP1 SUZ12 RIN1 MARCHF3 TMEM218 XPNPEP3
PCSK4 DENND2A EIF4A1 DAD1 CEP19 SAXO6 SLF1 PMM2 POLE3 DYRK1A INTS5 STAT5B RAB3IP ABHD2 PSENEN LRRC56 SPATA7 GLB1L2 PPP1R21 FAM229B CAST REEP6 RPL36 LPIN2 ZNF396
C12orf76 CRIPAK METRN CYP39A1 SLC25A14 C3orf38 THTPA PNMA8C ZC2HC1A ROPN1L CISD2 SIRT1 HSP90AB1 PSME3IP1 MNS1 PPP2R5E METTL15 ODC1 ADGRB2 SSX2IP LOX WDR31 CCT7 TTF1 ZFP90
RUFY1 WDR41 DIDO1 GPR135 EBNA1BP2 ORAI3 TMEM184A TAOK2 EIF2S1 HSPB6 IFT81 CINP E4F1 BUD31 COPS3 MED25 PSMG4 RAP2A TMEM186 SLC60A2 MRPL53 XRRA1 VEGFB MBD4 CHD1L
UNC13A GABARAPL2 ABI2 KLHL18 C6orf120 ADGB CIB1 COMMD2 SAXO1 VRK3 RIIAD1 HGS ERI2 SRSF3 SH2B1 ZNF497 FAM227A DNAI7 HYDIN MCCC1 DRC2 ZNF607 CCNO CHD4 RHPN1
EOLA1 RAN CHERP GRIA2 FAM187A AREG CARS1 EML1 BCL6 ERBB4 ZNF530 P4HA1 OR2F1 CCDC81 PIK3R4 ITGB3BP TPD52L2 CCDC34 FAM234A ODAD4 PPP1R37 JAM3 ZBTB45 SRRM3 HNRNPH2
PTPRN CWF19L2 RILPL2 WDR25 NUMA1 WDR7 TPM1 TECPR2 THAP10 MYADM DYNLT1 RAD9A ADISSP IFT54 FPGT TSPAN19 VPS51 POLI POLR2J ZNF627 PIGB SMPD2 COPZ1 PHACTR1 CCDC28A
AURKA ARPC5 EFHC2 MTHFR VWA7 CYSTM1 KIF9 NET1 ZNF225 DHX9 PITPNA FHIP1A TCFL5 UBL7 EPN1 OAZ1 CCDC170 TSPYL4 IL5 PEX5 NACAD PALM3 C16orf46 HECTD1 NPDC1
STK36 TCTN1 IRAK1BP1 B9D1 RNF115 WDR90 ASPDH PRUNE1 ARFGAP1 SNX5 PLEKHM3 ZMYND10 MTX1 FARS2 SPATA17 MUS81 MTAP TAPBP DNALI1 PLXNB1 ODAD3 RBBP6 NOL4 KLHL23 NAA20
HADHA AP1M1 POR MRPL1 YWHAZ TSEN2
